Disease: Herpes Labialis
Species: Homo sapiens
Database: DisGeNET, all sources
UMLS: C0019345
Class: Disease or Syndrome

Score below 0.1, mostly text-mined (6):
- APOE (apolipoprotein E)
- ACKR1 (atypical chemokine receptor 1 (Duffy blood group))
- IFNG (interferon gamma)
- TLR3 (toll like receptor 3)
- TNFRSF14 (TNF receptor superfamily member 14)
- C21orf91 (chromosome 21 open reading frame 91)
